Transcription factor: ZZZ3 (zinc finger ZZ-type containing 3)
Species: Homo sapiens
Database: ChEA3 tissue library, brain
Content: genes co-expressed with the factor in samples of this tissue

Co-expressed genes (300):
CSMD3, TRIM64DP, BIRC6, ASTN2, PCM1, ZMYM2, RPAP2, ANKRD36BP2, DNAJC10, PPIP5K2, POT1, TAOK1, MAP2K6, MACF1, MIPOL1, SPO11, ZDHHC21, RIF1, CYSLTR1, SHPRH, DST, PHC3, HAPSTR1, KLHL24, TBC1D32,
SMG1, TRIM64EP, WDPCP, BLOC1S6, ZNF280D, ARHGAP5, LYZL6, AL023806.1, CHD9, MYO9A, VPS13B, KPNA5, PCBP2P3, ASB3, ZNF638, ABCC9, PUS7L, OR51B3P, RO60, SOD2, FSIP2, MORC4, HTN1, FRK, TMEM45A,
NEDD4, EIF4E, SULT1B1, ADAM28, VPS13C, SESN3, FAT3, MED13, UGGT2, ATP9B, TMEM212, HELZ, ITGA6, FAM241A, SNRPGP14, TFPI, ARHGAP15, PCMTD1, SFT2D2, HECTD1, CEP350, TMEM182, ATM, PIK3C3, RGPD6,
DDX6, ZNF483, NBAS, PCDHA4, AKT3, NF1, KYNU, NRSN1, FER, MORC1, UBE3A, PPP1R9A, MAP2, VCPIP1, PCDH9, SMG1P1, FRYL, TRPM7, TBC1D8B, ATRX, ETNK1, AC008072.1, FNIP1, SKIL, APC,
OSBPL8, JMJD1C, LCLAT1, ERBIN, CFAP54, USP34, DMD, TTN, HERC4, HTN3, ZBTB37, RAP2C, TMEM33, CFAP69, PCDH11X, SUB1, HSBP1, GOLGA2P2Y, RFX3, SCEL, MYCBP2, REXO1L1P, RLIM, SNX13, RB1CC1,
VPS13A, ACSM2A, PARP15, CCDC14, TECRL, UBR2, ORC4, GADL1, DCUN1D4, ADAM32, CPLANE1, ZBED6, ZNF292, GOLGB1, ANKRD36, RAPGEF2, ADGRL3, RANBP2, LRRC7, ATP10B, PCNX1, DZIP3, PTK2, NLGN1, CNOT9,
DYNC2H1, BTBD8, ALG10B, ZDBF2, MAN2A1, TIGD1, ZNF123P, RGPD8, FTO, ZNF518A, RPS6KC1, USP9X, DNAH6, ARAP2, XRN1, MIB1, MAP3K2, SEPTIN7, TULP4, KLHL28, OPHN1, SACS, ANKRD36C, ZSCAN30, INO80D,
ARHGEF12, RALGAPA1, ADGRB3, PDS5B, MON2, LRP1B, HERC1, SKIC3, KCNE4, ANKIB1, PTPN4, MPDZ, IL1RAPL1, PLCG2, CLK1, AP002962.1, ZNF91, CNR1, FAM171B, FGD4, WDR17, AP000769.1, MATR3, ANKRD28, PIBF1,
PPP1R12A, LDHAL6CP, TOGARAM1, WDFY3, REV3L, AKR1B15, RIMBP3, CYB5R4, N4BP2L2, PGAP1, ZNF451, KMT2C, NBEA, CLN5, ERVW-1, RUFY3, ZBTB44, EXOC6B, AC109486.1, ZFYVE16, NAV3, CFLAR, EPHA6, DNAH7, BAG4,
MGA, DMTF1, INTU, CCNT1, LONP2, SHISA9, EIF4B, ALPK1, DENND4A, ZNF644, ZNF518B, SMG1P3, CSNK1A1, RP11-153M7.3, MIER3, UBA6, EFCAB6, CSRNP3, HIPK3, USP33, ROCK1, ZCCHC7, SUCLG2P4, RP11-749H20.3, MAN1A2,
MRPL42, RP11-572P18.1, UBR5, SEC22B, RDH16, BLTP1, PTPRG, SAR1A, UBR3, INTS6, DGKB, PHIP, KCNH7, SNX29P2, ZNF519, MED12L, TET2, CCDC169, SLK, ABCA9, SLC38A6, NUP155, ZNF460, KLF12, RABGAP1L,
BRAF, BNIP3L, SLC41A2, BAZ2B, DCHS2, HDAC9, CDKL5, MDGA2, SLC39A10, SSBP2, ZBTB41, RBM27, TTC3, RP11-124L9.2, AC000041.8, CLOCK, ARL17A, TNIK, SLMAP, CCDC125, EYS, AKAP13, CEP170, ALMS1, CEP97
